Organism: Caenorhabditis elegans
Source: WormBase phenotype annotations

Genes whose perturbation gives this phenotype (3):
- drp-1 (Dynamin-1-like protein drp-1): (allele) WBPaper00056369
- eat-3 (Dynamin-like GTPase OPA1, mitochondrial): (allele) WBPaper00056369
- fzo-1 (Transmembrane GTPase fzo-1): (allele) WBPaper00056369

Phenotype: burrowing assay distance reduced
Animals exhibit a reduction, compared to control, in the distance traveled in a burrowing assay, in which animals are placed in a tube, separated from an attractant by solid medium through which the worms can burrow. Reductions in distance traveled during the burrowing assay, when controlled for chemosensation defects, have been suggested to reflect deficits in neuromuscular efficacy of locomotion.
Identifier: WBPhenotype:0002517
Parent terms: is a burrowing assay distance abnormal
